Organism: Xenopus tropicalis
Source: Alliance of Genome Resources disease annotations
Evidence codes: IEA electronic annotation

Associated genes (1):
- bicra (BRD4 interacting chromatin remodelling complex associated protein): implicated via orthology, IEA based on BICRA (Hsa)

Disease: Coffin-Siris syndrome 12
A Coffin-Siris syndrome characterized by global developmental delay with variably impaired intellectual development, speech and language delay, and behavioral abnormalities, such as autism or hyperactivity that has material basis in heterozygous mutation in the BICRA gene on chromosome 19q13.33.
Identifier: DOID:0112370
Synonyms: BICRA-RELATED CONDITION; CSS12
Parent terms: is a Coffin-Siris syndrome
